# Astrocyte 2 CL0000127

Organism: Homo sapiens
Source: Enrichr library Azimuth Cell Types 2021
Set type: marker genes of a cell type
Resource: https://azimuth.hubmapconsortium.org/

Genes (10):
- APOE (apolipoprotein E)
- FGFR3 (fibroblast growth factor receptor 3)
- GJA1 (gap junction protein alpha 1)
- GJB6 (gap junction protein beta 6)
- NFATC4 (nuclear factor of activated T cells 4)
- PRDM16-DT (PRDM16 divergent transcript)
- PRODH (proline dehydrogenase 1)
- SDC4 (syndecan 4)
- SLC1A3 (solute carrier family 1 member 3)
- SLCO1C1 (solute carrier organic anion transporter family member 1C1)
